Organism: Caenorhabditis elegans
Source: WormEnrichr library Coexpression Predicted GO Molecular Function 2018
Set type: genes predicted for the term from their co-expression with genes already linked to it

Genes (152):
aars-1, abt-2, abts-3, aex-3, ama-1, apc-17, atl-1, atm-1, B0198.3, ben-1, cbp-1, cca-1, ccb-1, ceh-44, cfi-1, che-3, clip-1, cls-2, cmtr-1, cpna-5, cpsf-1, cyk-3, daf-2, daf-8, dep-1,
dgk-1, dhc-1, dkf-2, dop-5, eel-1, egl-19, egl-2, exp-2, F10E7.9, F10G7.10, F46F11.1, gbb-1, gbb-2, gck-4, gcn-2, glr-1, glr-5, gop-1, hgap-2, hipr-1, hpo-11, jnk-1, kcnl-3, kdin-1, larp-1,
lars-1, let-363, let-716, lgc-39, lgc-4, lim-4, lin-14, lrk-1, mapk-15, mca-3, mec-1, met-2, mgl-2, mgl-3, mrp-6, mtm-1, nhl-2, nkcc-1, nrps-1, osm-3, pac-1, par-1, par-3, pde-1, pde-4,
pdfr-1, pezo-1, phka-1, phkb-1, pifk-1A, pitp-1, plc-1, plx-1, pmr-1, polq-1, ptp-3, R06F6.8, rde-1, rin-1, rpm-1, rpoa-1, rrf-3, sad-1, scd-2, sdc-3, ser-3, set-16, shl-1, slo-1, slo-2,
sma-9, smg-1, snrp-200, ssl-1, syd-1, T04C9.1, tag-151, tag-180, tat-3, tbc-17, tbc-18, tbc-8, tbc-9, tcer-1, toe-1, tom-1, trk-1, trr-1, tub-2, twk-39, ubc-17, ubr-1, ubr-4, unc-10, unc-103,
unc-104, unc-116, unc-13, unc-14, unc-16, unc-2, unc-31, unc-36, unc-38, unc-53, unc-63, unc-68, unc-73, unc-77, unc-80, uso-1, vab-1, vab-10, vars-1, vps-15, Y54E10A.11, Y54E2A.4, zfh-2, zfp-1, znfx-1,
zyg-8, zyg-9

Gene set: motor activity (GO:0003774)
